Organism: Homo sapiens
Source: Harmonizome dataset CCLE Cell Line Gene Mutation Profiles
Set type: cell line
Association: gene-cell line associations by mutation of gene in cell line
Measurement: gene mutation by hybrid capture sequencing

Genes (66):
AIFM1, AKAP12, ALPK2, BRAF, BRCA2, CACNB2, CAMK2A, CCNB1IP1, CDK18, CEP43, CHD5, CIT, CLTCL1, CNTN6, CTBP1, CTBP2, CXCR2, DNAH8, EPHA5, ETV1, GRIA3, ILK, ITPR2, LIFR, MAF,
MAML2, MAML3, MAP2K1, MAP3K1, MAP3K14, MAP3K4, MARK3, MSH3, MSH5, NCAM1, NEXMIF, NFIA, NR1H2, OBSCN, PRKDC, PRKG1, PTEN, RABEP1, RASA3, RASGRF1, RB1, RHEB, RNASEL, RPS6KA5, RPS6KL1,
SLC14A1, STK17B, STK32A, STRADA, SYK, TAF1L, TMPO, TNN, TNNI3K, TP53, TP63, TRIM24, TRIM33, TSSK2, TTN, VEGFC

Gene list: A2058
Human skin melanoma cell line, established from a 43 years adult caucasian male. (BRENDA Tissue and Enzyme Source Ontology, BTO_0002975)
